Organism: Caenorhabditis elegans
Source: WormEnrichr library GO Biological Process AutoRIF
Set type: genes linked to the term through PubMed papers that mention both

Genes (32):
alfa-1 bli-4 crt-1 egl-19 F46C5.9 gcy-18 gcy-23 gcy-8 glit-1 gon-2 gpc-1 gur-3 hif-1 hmg-1.2 hsp-16.1 kvs-1 lite-1 maco-1 nca-2 nurf-1 ocr-2 ocr-4 osm-9 oxi-1 pde-1
pde-2 prdx-2 skn-1 tax-4 tax-6 tsp-17 unc-77

Gene set: cellular response to calcium ion (GO:0071277)
